Organism: Rattus norvegicus
Source: Alliance of Genome Resources disease annotations
Evidence codes: IEA electronic annotation

Associated genes (1):
- Prnp (prion protein): implicated via orthology, IEA based on PRNP (Hsa), Prnp (Mmu)

Disease: Gerstmann-Straussler-Scheinker syndrome
A prion disease characterized by adult onset of memory loss, dementia, ataxia, and pathologic deposition of amyloid-like plaques in the brain.
Identifier: DOID:4249
Synonyms: cerebellar ataxia, progressive dementia, and amyloid deposits in CNS; cerebral amyloidosis with spongiform encephalopathy; Gerstmann-Straussler disease; Gerstmann-Straussler diseases; Gerstmann-Straussler inherited spongiform encephalopathy; Gerstmann-Straussler-Scheinker disease
Parent terms: is a dementia; is a prion disease; is a Nervous System Heredodegenerative Disorders
